SERPINA4 (Homo sapiens): relations recorded in curated interaction databases

SERPINA4 interacts with CANX (BioGRID) [PMID 33961781]; CFTR (IntAct) [PMID 35156780]; CTBP1 (BioGRID) [PMID 33961781]; CTSD (HPRD) [PMID 11341921]; FDFT1 (BioGRID) [PMID 26186194]; FKBP14 (IntAct/BioGRID) [PMID 26186194, 28514442, 33961781]; FN1 (BioGRID) [PMID 23750785]; GADD45G (IntAct/BioGRID) [PMID 21900206]; HNF4A (BIND) [PMID 14988562]; ILK (IntAct/BioGRID) [PMID 21900206]; KLK1 (BioGRID/HPRD) [PMID 10862973, 11016932]; KLK2 (HPRD) [PMID 10991942]; MAP4K2 (IntAct/BioGRID) [PMID 21900206]; MAPK6 (IntAct/BioGRID) [PMID 21900206]; NR4A1 (IntAct/BioGRID) [PMID 21900206]; PDPK1 (IntAct/BioGRID) [PMID 26186194, 28514442, 33961781]; RASA1 (IntAct/BioGRID) [PMID 21900206]; TAB1 (IntAct/BioGRID) [PMID 21900206]; TNFRSF14 (IntAct/BioGRID) [PMID 21900206]; TNNT1 (IntAct/BioGRID) [PMID 21900206]; YAE1 (IntAct/BioGRID) [PMID 21900206].